TG(16:0/20:0/20:4(5Z,8Z,11Z,14Z))[iso6]
Homo sapiens, Harmonizome dataset HMDB Metabolites of Enzymes

Link: http://www.hmdb.ca/metabolites/HMDB05373
Set type: metabolite
Association: protein-metabolite associations by manual literature curation
Measurement: association by literature curation

Genes (30):
- PNPLA2 (patatin like domain 2, triacylglycerol lipase)
- LIPC (lipase C, hepatic type)
- MOGAT1 (monoacylglycerol O-acyltransferase 1)
- LPL (lipoprotein lipase)
- PNPLA4 (patatin like domain 4, phospholipase and triacylglycerol lipase)
- LIPE (lipase E, hormone sensitive type)
- PNPLA3 (patatin like domain 3, 1-acylglycerol-3-phosphate O-acyltransferase)
- GPAT3 (glycerol-3-phosphate acyltransferase 3)
- PLB1 (phospholipase B1)
- LIPG (lipase G, endothelial type)
- PLIN4 (perilipin 4)
- CEL (carboxyl ester lipase)
- PNLIPRP1 (pancreatic lipase related protein 1)
- DGAT2 (diacylglycerol O-acyltransferase 2)
- MOGAT3 (monoacylglycerol O-acyltransferase 3)
- PNLIP (pancreatic lipase)
- DGAT1 (diacylglycerol O-acyltransferase 1)
- MGLL (monoglyceride lipase)
- CPT1A (carnitine palmitoyltransferase 1A)
- MTTP (microsomal triglyceride transfer protein)
- CPT2 (carnitine palmitoyltransferase 2)
- LIPF (lipase F, gastric type)
- PNLIPRP3 (pancreatic lipase related protein 3)
- CPT1B (carnitine palmitoyltransferase 1B)
- APOC2 (apolipoprotein C2)
- PNLIPRP2 (pancreatic lipase related protein 2 (gene/pseudogene))
- MOGAT2 (monoacylglycerol O-acyltransferase 2)
- CES1 (carboxylesterase 1)
- LIPA (lipase A, lysosomal acid type)
- P4HB (prolyl 4-hydroxylase subunit beta)
